Emerin complex 24
Homo sapiens, Harmonizome dataset CORUM Protein Complexes

Link: http://mips.helmholtz-muenchen.de/genre/proj/corum/complexdetails.html?id=5611
Set type: protein complex
Association: protein-protein complex associations from curated complexes
Measurement: association by literature curation

Genes (15):
NMI, C1QBP, MCM6, H1-1, LMNB1, MCM2, HNRNPU, LMNA, RBL2, H3C1, RB1, SAP130, BANF2, EMD, MCM4
